Organism: Macaca mulatta
Source: Gene Ontology annotations
Aspect: biological process
Evidence codes: IBA biological aspect of ancestor; IEA electronic annotation

Genes annotated directly (1):
- NRG1 (neuregulin 1): involved in, IEA; IBA

Genes annotated directly: involved in, IEA (7):
ERBB2, ERBB3, MAP2K1, MAPK1, MAPK3, MYOC, RAF1

GO term: ERBB2-ERBB3 signaling pathway
The series of molecular signals initiated by binding of a ligand to a ERBB3 receptor on the surface of a cell, followed by transmission of the signal by a heterodimeric complex of ERBB2 and ERBB3. ERBB2, which does not bind any known ligand, is activated through formation of a heterodimer with another ligand-activated ERBB family member such as ERBB3. ERBB3 also has impaired kinase activity and relies on ERBB2 for activation and signal transmission.
Identifier: GO:0038133
Synonyms: ERBB2-ERBB3 signalling pathway; HER2-HER3 signaling pathway
Parent terms: is a ERBB2 signaling pathway; is a ERBB3 signaling pathway
